Organism: Homo sapiens
Source: Harmonizome dataset DisGeNET Gene-Disease Associations
Set type: disease
Association: gene-disease associations curated from genetic association studies
Measurement: genetic association by data aggregation from genome-wide association and other genetic association studies

Genes (108):
- ACHE (acetylcholinesterase (Yt blood group))
- ACTB (actin beta)
- ACTR2 (actin related protein 2)
- AGFG1 (ArfGAP with FG repeats 1)
- AGO2 (argonaute RISC catalytic component 2)
- AICDA (activation induced cytidine deaminase)
- AMFR (autocrine motility factor receptor)
- ANGPTL2 (angiopoietin like 2)
- ARHGEF5 (Rho guanine nucleotide exchange factor 5)
- ATF3 (activating transcription factor 3)
- ATF4 (activating transcription factor 4)
- ATF6 (activating transcription factor 6)
- BCL2 (BCL2 apoptosis regulator)
- BST2 (bone marrow stromal cell antigen 2)
- CAPRIN1 (cell cycle associated protein 1)
- CASP4 (caspase 4)
- CAV1 (caveolin 1)
- CCDC88A (coiled-coil and HOOK domain protein 88A)
- CCL2 (C-C motif chemokine ligand 2)
- CCL3 (C-C motif chemokine ligand 3)
- CCL5 (C-C motif chemokine ligand 5)
- CCR2 (C-C motif chemokine receptor 2)
- CCR5 (C-C motif chemokine receptor 5)
- CD274 (CD274 molecule)
- CD40LG (CD40 ligand)
- CHEK2 (checkpoint kinase 2)
- CLEC5A (C-type lectin domain containing 5A)
- CSF2 (colony stimulating factor 2)
- CXCL10 (C-X-C motif chemokine ligand 10)
- CXCL11 (C-X-C motif chemokine ligand 11)
- CXCR3 (C-X-C motif chemokine receptor 3)
- DDIT3 (DNA damage inducible transcript 3)
- DDT (D-dopachrome tautomerase)
- DDX3X (DEAD-box helicase 3 X-linked)
- DDX42 (DEAD-box helicase 42)
- DDX56 (DEAD-box helicase 56)
- DHX9 (DExH-box helicase 9)
- DNAJA1 (DnaJ heat shock protein family (Hsp40) member A1)
- DNAJB6 (DnaJ heat shock protein family (Hsp40) member B6)
- ELAVL2 (ELAV like RNA binding protein 2)
- EPHB2 (EPH receptor B2)
- ERVW-1 (endogenous retrovirus group W member 1, envelope)
- GRIN2B (glutamate ionotropic receptor NMDA type subunit 2B)
- HAVCR1 (hepatitis A virus cellular receptor 1)
- HBEGF (heparin binding EGF like growth factor)
- HLA-DRB1 (major histocompatibility complex, class II, DR beta 1)
- HSP90AB1 (heat shock protein 90 alpha family class B member 1)
- HSPA14 (heat shock protein family A (Hsp70) member 14)
- HSPA4 (heat shock protein family A (Hsp70) member 4)
- HSPA5 (heat shock protein family A (Hsp70) member 5)
- HSPD1 (heat shock protein family D (Hsp60) member 1)
- ICAM1 (intercellular adhesion molecule 1)
- IFIH1 (interferon induced with helicase C domain 1)
- IFNA1 (interferon alpha 1)
- IFNA13 (interferon alpha 13)
- IFNB1 (interferon beta 1)
- IFNG (interferon gamma)
- IL10 (interleukin 10)
- IL1B (interleukin 1 beta)
- IL33 (interleukin 33)
- IL6 (interleukin 6)
- ILF2 (interleukin enhancer binding factor 2)
- IRF1 (interferon regulatory factor 1)
- ITGAM (integrin subunit alpha M)
- ITGAX (integrin subunit alpha X)
- ITGB3 (integrin subunit beta 3)
- IVNS1ABP (influenza virus NS1A binding protein)
- KPNA4 (karyopherin subunit alpha 4)
- KRAS (KRas proto-oncogene, GTPase)
- LAMC2 (laminin subunit gamma 2)
- LAMP3 (lysosome associated membrane protein 3)
- LSAMP (limbic system associated membrane protein)
- MAPK1 (mitogen-activated protein kinase 1)
- MLKL (mixed lineage kinase domain like pseudokinase)
- MYD88 (MYD88 innate immune signal transduction adaptor)
- MYOM2 (myomesin 2)
- NEDD4 (NEDD4 E3 ubiquitin protein ligase)
- NKRF (NFKB repressing factor)
- NLRP3 (NLR family pyrin domain containing 3)
- NPM1 (nucleophosmin 1)
- PAK4 (p21 (RAC1) activated kinase 4)
- PF4 (platelet factor 4)
- PLAAT4 (phospholipase A and acyltransferase 4)
- PPP1R42 (protein phosphatase 1 regulatory subunit 42)
- PTPN11 (protein tyrosine phosphatase non-receptor type 11)
- RAB11A (RAB11A, member RAS oncogene family)
- RAB5A (RAB5A, member RAS oncogene family)
- RAF1 (Raf-1 proto-oncogene, serine/threonine kinase)
- RIGI (RNA sensor RIG-I)
- RNASE3 (ribonuclease A family member 3)
- RNF125 (ring finger protein 125)
- ROBO3 (roundabout guidance receptor 3)
- RSAD2 (radical S-adenosyl methionine domain containing 2)
- SESN2 (sestrin 2)
- SOCS3 (suppressor of cytokine signaling 3)
- SOCS6 (suppressor of cytokine signaling 6)
- SOCS7 (suppressor of cytokine signaling 7)
- SPCS1 (signal peptidase complex subunit 1)
- STAT1 (signal transducer and activator of transcription 1)
- STING1 (stimulator of interferon response cGAMP interactor 1)
- TIMELESS (timeless circadian regulator)
- TLR3 (toll like receptor 3)
- TLR7 (toll like receptor 7)
- TNF (tumor necrosis factor)
- TSLP (thymic stromal lymphopoietin)
- VIM (vimentin)
- XBP1 (X-box binding protein 1)
- ZC3H12A (zinc finger CCCH-type containing 12A)

Gene list: Japanese Encephalitis
A viral infectious disease that results_in infection located_in brain, has_material_basis_in Japanese encephalitis virus, which is transmitted_by Culex tritaeniorhynchus mosquito bite. The infection has_symptom headache, has_symptom high fever, has_symptom neck stiffness, has_symptom stupor, has_symptom disorientation, has_symptom coma, has_symptom tremors, has_symptom convulsions, and has_symptom spastic paralysis. (Human Disease Ontology, DOID_10844)
Link: https://www.disgenet.org/browser/0/1/0/C0014057
